Organism: Mus musculus
Source: MSigDB 2026.2.Mm, tumour phenotype ontology

Members (9):
- Ldah (lipid droplet associated hydrolase)
- Pten (phosphatase and tensin homolog)
- Nbn (nibrin)
- Nkx3-1 (NK3 homeobox 1)
- Msmb (beta-microseminoprotein)
- Sirt2 (sirtuin 2)
- Tom1l2 (target of myb1-like 2 (chicken))
- Acp3 (acid phosphatase 3)
- Eaf2 (ELL associated factor 2)

Gene set: MPT_INCREASED_PROSTATE_GLAND_TUMOR_INCIDENCE
greater than the expected number of neoplams in the prostate gland occurring in a specific population in a given time period
Exact source: MP:0010357
